GO term: positive regulation of protein-containing complex disassembly
Species: Macaca mulatta
Database: Gene Ontology annotations
Description: Any process that activates or increases the frequency, rate or extent of protein complex disassembly, the disaggregation of a protein complex into its constituent components.
Identifier: GO:0043243
Synonyms: up regulation of protein complex disassembly; up-regulation of protein complex disassembly; upregulation of protein complex disassembly
Parent terms: is a regulation of protein-containing complex disassembly; is a positive regulation of cellular component organization
Regulates: positively regulates protein-containing complex disassembly
Child terms with annotated genes: positive regulation of translational termination (2); positive regulation of termination of DNA-templated transcription (5); positive regulation of autophagosome maturation (5); positive regulation of protein depolymerization (13)
Aspect: biological process
Evidence codes: IEA electronic annotation

Genes annotated directly (1):
- TNF (tumor necrosis factor): involved in, IEA

Further genes annotated to more specific terms (25):
PLEK CALCOCO2 ACTN2 SETX CARMIL1 JMJD4 F2RL1 FYCO1 SMCR8 PRR3 EIF5A2 ADRB2 SPAST AURKB PPP1R10 VIL1 WNK1 KATNB1 TOM1 CRACD STMN2 NES CARMIL2 CFL2 PPP1CA
